Organism: Danio rerio
Source: ZFIN single-gene phenotypes, by affected structure or process
Aspect: zebrafish anatomy

Genes whose perturbation gives this phenotype (3):
- notch1a (notch receptor 1a): (increased amount) notch1a<b420/b420> (AB) ZDB-PUB-010813-2; (increased amount) notch1a<tp37/tp37> (AB) ZDB-PUB-010813-2; (increased amount) notch1a<b638/b638> (AB) ZDB-PUB-010813-2
- hoxb1b (homeobox B1b): (absent) hoxb1b<ua1006/ua1006> ZDB-PUB-180303-2
- dcc (DCC netrin 1 receptor): (commissural neuron axon guidance decreased occurrence) dcc<tm272b/tm272b>; j1229aGt (TL) ZDB-PUB-190620-11

Phenotype: MiD3cm
Hindbrain interneuron, part of rhombomere 6, with one caudal-medial neuron in each hemi-rhombomere.  The fibers pass through the medial longitudinal fasciculus.
Identifier: ZFA:0005196
Synonyms: middle dorsal 3 contralateral mlf interneuron 
Parent terms: is a hindbrain interneuron; is a reticulospinal neuron; part of rhombomere 6
